Organism: Homo sapiens
Source: TFLink, small- and large-scale evidence (part 2 of 2)

Targets, continued:
MT1E, MT1X, MT2A, MTCH2, MTF2, MTG1, MTHFR, MTHFS, MTIF2, MTLN, MTMR12, MTMR2, MTR, MTRES1, MTRF1L, MTRR, MUC1, MUS81, MUTYH, MVB12A, MXI1, MYBBP1A, MYCBP, MYL5, MYL6,
MYL6B, MYO10, MYO19, MYO1C, MYO1G, MYO9A, MYORG, MZT1, NAA15, NAA35, NAA40, NAA50, NAA80, NABP1, NABP2, NACA, NACC1, NADK, NAE1, NAGA, NAGK, NANS, NAP1L1, NAPA, NAPEPLD,
NARS1, NARS2, NASP, NAT10, NAV2, NBEAL2, NBPF11, NBR1, NCAPG2, NCAPH2, NCBP3, NCDN, NCKAP5L, NCOA3, NCOA5, NCOA7, NCOR2, NCSTN, NDEL1, NDFIP2, NDST1, NDST2, NDUFA11, NDUFA2, NDUFA3,
NDUFA5, NDUFA6, NDUFA8, NDUFAB1, NDUFAF3, NDUFAF5, NDUFAF6, NDUFB10, NDUFB5, NDUFB6, NDUFB7, NDUFB8, NDUFC1, NDUFS1, NDUFS4, NDUFS5, NDUFV1, NDUFV2, NECAB3, NECAP2, NECTIN2, NECTIN3, NEDD4, NEK1, NELFE,
NET1, NEU1, NEURL4, NF1, NFATC2, NFE2L2, NFIA, NFIB, NFKBIA, NFS1, NFX1, NFYB, NGLY1, NHERF1, NHERF2, NHLRC1, NHP2, NIBAN3, NICN1, NIF3L1, NIP7, NIPAL3, NIPBL, NIPSNAP2, NIT1,
NKAIN4, NKAP, NKIRAS2, NKRF, NKTR, NLGN2, NLN, NME6, NMRAL1, NMRK1, NMT1, NNMT, NOB1, NOC4L, NOL3, NOL4L, NOL7, NOL9, NOLC1, NOP10, NOP14, NOPCHAP1, NOSIP, NOSTRIN, NOX5,
NOXA1, NPAS1, NPR3, NPTN, NR1D1, NR1D2, NR2F1, NR6A1, NRAS, NRBF2, NRBP1, NRDE2, NRM, NSA2, NSL1, NSRP1, NSUN2, NSUN4, NSUN6, NT5C3A, NT5E, NTHL1, NTMT1, NUBP1, NUCB1,
NUCKS1, NUDC, NUDCD3, NUDT16, NUDT19, NUDT9, NUFIP2, NUMA1, NUMBL, NUP107, NUP153, NUP155, NUP37, NUP42, NUP43, NUP54, NUP58, NUP98, NUPR1, NUTM1, NWD1, NXF1, OAS1, OBI1, OBSCN-AS1,
OBSL1, OCEL1, OCIAD1, ODAD1, ODAD3, ODAD4, ODC1, ODR4, OGA, OGFOD2, OGT, OLA1, OLFML2A, OMA1, OPTN, ORC3, ORC5, ORMDL3, OS9, OSBPL8, OSCAR, OSER1, OSGIN2, OSTF1, OTUB1,
OTUD6B, OTULIN, OXCT1, OXR1, OXSM, OXSR1, P3H1, P4HA1, P4HA3, PA2G4, PAAT, PABIR1, PABPC4, PACC1, PAFAH2, PAGR1, PAIP1, PAIP2, PAK1, PAK2, PAK4, PALB2, PALLD, PALM2AKAP2, PALMD,
PANK3, PAPSS1, PARD6A, PARD6B, PARL, PARN, PARP3, PARP6, PARPBP, PARS2, PARVA, PATL1, PAX6, PCBP2, PCCA, PCCB, PCF11, PCGF2, PCID2, PCLAF, PCLO, PCM1, PCMTD2, PCNP, PCNX1,
PCSK9, PDCD10, PDCD11, PDCD2, PDCD2L, PDCD6, PDCL3, PDE4C, PDE4D, PDE7B, PDHA1, PDIK1L, PDK4, PDLIM7, PDPK1, PDS5A, PDSS2, PDXDC1, PDZD2, PDZD8, PEF1, PELO, PER2, PER3, PET117,
PEX1, PEX10, PEX11A, PEX12, PEX16, PEX2, PEX26, PEX3, PEX39, PEX5, PFAS, PFDN2, PFDN4, PFKFB2, PFKFB3, PFKFB4, PFKM, PGAM1, PGAP2, PGAP4, PGBD3, PGBD4, PGD, PGK1, PGRMC2,
PHACTR4, PHAX, PHB1, PHB2, PHC2, PHC3, PHF1, PHF12, PHF14, PHF20L1, PHF21A, PHF23, PHKB, PHKG2, PHLDB1, PHLPP1, PHOSPHO2, PHPT1, PHYH, PI4KB, PIAS1, PICALM, PIERCE2, PIF1, PIGC,
PIGF, PIGG, PIGK, PIGO, PIGS, PIGU, PIGW, PIK3CB, PIK3R1, PIK3R2, PIKFYVE, PIM1, PINX1, PIP4K2B, PIPOX, PITPNB, PITPNM1, PIWIL4, PJA2, PJVK, PKD1, PKD2L2, PKM, PKMYT1, PKN2,
PLAGL2, PLAU, PLAUR, PLCB4, PLCD1, PLCD4, PLCXD2, PLD1, PLD3, PLEC, PLEKHA1, PLEKHA3, PLEKHF2, PLEKHG2, PLEKHG3, PLEKHG4, PLIN3, PLPP6, PLRG1, PLS3, PLSCR4, PLXDC1, PLXND1, PMEL, PMEPA1,
PMF1, PML, PMM1, PMM2, PMP22, PMPCA, PMPCB, PMS2, PNISR, PNKD, PNPLA6, PNPLA8, PNRC1, POC1A, POFUT1, POFUT2, POGK, POGLUT2, POLA1, POLD1, POLD3, POLD4, POLDIP2, POLDIP3, POLE2,
POLE3, POLG, POLN, POLR1F, POLR1G, POLR1H, POLR2C, POLR2D, POLR2J3, POLR3C, POLR3D, POLR3E, POLR3H, POLR3K, POLRMT, POM121, POP7, POT1, POU2F1, PPAN, PPARD, PPCDC, PPFIA3, PPFIA4, PPIL1,
PPIL3, PPIP5K2, PPM1A, PPM1B, PPM1G, PPM1K, PPM1L, PPM1N, PPOX, PPP1CB, PPP1R12A, PPP1R12B, PPP1R12C, PPP1R13L, PPP1R14B, PPP1R15A, PPP1R21, PPP1R37, PPP1R3C, PPP1R3D, PPP1R3E, PPP2CA, PPP2CB, PPP2R3B, PPP2R3C,
PPP2R5B, PPP2R5E, PPP4R3A, PPP4R3B, PPP6C, PPP6R1, PPP6R2, PPTC7, PRAF2, PRC1, PRCP, PRDM4, PRDX1, PRDX2, PREPL, PRIM2, PRIMPOL, PRKAB1, PRKAB2, PRKAG2, PRKAR2A, PRKCE, PRKCH, PRKCSH, PRKRA,
PRMT3, PRMT7, PRMT9, PROCA1, PROCR, PRORP, PROSER3, PRPF18, PRPF31, PRPF39, PRPF4, PRPF40B, PRPF8, PRR13, PRRC2A, PRRG2, PRUNE1, PRXL2B, PSAP, PSCA, PSENEN, PSMA1, PSMA5, PSMA6, PSMB1,
PSMB5, PSMB6, PSMB7, PSMB9, PSMC1, PSMC2, PSMC3IP, PSMC4, PSMD1, PSMD11, PSMD12, PSMD2, PSMD3, PSMD4, PSMD5, PSMD6, PSMD8, PSMD9, PSME3, PSMF1, PSPH, PSTK, PTBP1, PTBP2, PTCD1,
PTCD2, PTCD3, PTDSS2, PTER, PTGER4, PTGR1, PTGR2, PTK2B, PTK6, PTK7, PTMA, PTPA, PTPN12, PTPN14, PTPN21, PTPN4, PTPRD, PTPRK, PTRH2, PTTG1IP, PUF60, PUM1, PUM3, PURA, PURB,
PUS1, PUS7, PUS7L, PWP1, PXDN, PYCR2, PYGO2, PYM1, PYROXD1, QRICH1, QTGAL, R3HCC1L, R3HDM1, RAB10, RAB11FIP2, RAB14, RAB18, RAB1A, RAB1B, RAB20, RAB21, RAB29, RAB2B, RAB33B, RAB3D,
RAB3GAP2, RAB5A, RAB5B, RAB5C, RAB6A, RAB7A, RABGAP1L, RABIF, RAC1, RACGAP1, RAD1, RAD21, RAD23A, RAD23B, RAD50, RAD51, RAD51AP1, RAD51B, RAD51C, RAD52, RAD54L, RAD9B, RAET1G, RAET1L, RAF1,
RAI14, RALB, RALGAPA2, RALGAPB, RAN, RANBP1, RANBP10, RANBP2, RANBP3, RANBP6, RAP1A, RAPGEF4, RARS1, RARS2, RASA4B, RASAL2, RASSF1, RB1, RBBP5, RBBP9, RBFOX2, RBL1, RBM12, RBM15, RBM15B,
RBM17, RBM19, RBM25, RBM4, RBM45, RBM48, RBM6, RBMS1, RBMS2, RBMS3, RBSN, RC3H2, RCAN1, RCC1, RCC1L, RCN2, RDH11, RELA, RELT, RER1, RERE, RETSAT, REV3L, REXO1, RFC2,
RFFL, RFK, RFX2, RFX5, RGL1, RGS14, RGS2, RGS20, RHEBL1, RHOA, RHOBTB2, RHOC, RHOF, RHOT1, RIC1, RIC8A, RICTOR, RIGI, RIMKLB, RIMOC1, RINT1, RIOK1, RIOK2, RIOK3, RIOX1,
RIPK1, RLF, RLIG1, RLIM, RMC1, RMDN3, RNASE11, RNASEH1, RNASEH2C, RND2, RND3, RNF111, RNF113A, RNF115, RNF123, RNF13, RNF130, RNF135, RNF138, RNF139, RNF141, RNF149, RNF150, RNF166, RNF167,
RNF169, RNF185, RNF19A, RNF19B, RNF20, RNF24, RNF25, RNF34, RNF38, RNF41, RNF44, RNF7, RNPEP, RNPS1, RO60, ROBO1, ROMO1, RP2, RPA3, RPGRIP1L, RPL10A, RPL12, RPL13A, RPL22, RPL22L1,
RPL23, RPL23A, RPL24, RPL27, RPL27A, RPL29, RPL3, RPL34, RPL35, RPL36, RPL37, RPL37A, RPL5, RPL6, RPL7A, RPL8, RPL9, RPLP1, RPP14, RPP25L, RPP38, RPP40, RPRD1B, RPS11, RPS12,
RPS13, RPS14, RPS15, RPS16, RPS17, RPS19BP1, RPS2, RPS20, RPS27, RPS27L, RPS29, RPS3A, RPS6KA1, RPS6KB1, RPS6KB2, RPS7, RPSA, RPTOR, RPUSD2, RRAGA, RRAGB, RRAS, RRM1, RRP1, RRP12,
RRP15, RRP8, RRP9, RSAD1, RSBN1, RSBN1L, RSL24D1, RSPH3, RSRC2, RTEL1, RTEL1-TNFRSF6B, RTF2, RTL10, RTL8A, RTN2, RTN3, RTN4, RTTN, RUMY1, RUMY2, RUNX1, RUSC1, RWDD3, RXFP1, RYK,
S100A10, S100A11, S100A14, S100A2, S100A4, S100PBP, SAE1, SAMD4B, SAMD8, SAMD9, SANBR, SAP130, SAP30, SAR1A, SAR1B, SART1, SASH1, SAT1, SAXO1, SAXO2, SBDS, SBNO2, SCAF1, SCAF4, SCAI,
SCAMP3, SCAMP4, SCAND1, SCAPER, SCLT1, SCNM1, SCP2, SCRIB, SCRN2, SDAD1, SDC2, SDCCAG8, SDE2, SDHA, SDHAF2, SDHC, SDSL, SEC13, SEC14L1, SEC14L5, SEC16B, SEC22A, SEC22B, SEC22C, SEC24A,
SEC31A, SEC61G, SEC63, SECISBP2L, SELENOH, SELENOM, SELENOT, SEMA3B, SEMA3D, SEMA4F, SEMA6C, SENP3, SENP8, SEPSECS, SEPTIN10, SEPTIN11, SEPTIN9, SERF2, SERGEF, SERINC3, SERP1, SERPINB8, SERPINI1, SERTAD3, SESN1,
SESN3, SET, SETD1A, SETD3, SETD9, SETDB1, SETDB2, SETX, SF1, SF3A1, SF3A3, SF3B2, SF3B4, SF3B5, SFPQ, SFR1, SFSWAP, SFT2D3, SGK1, SGMS1, SGMS2, SGO2, SGTA, SH2B1, SH2D3C,
SH2D5, SH2D6, SH3BGR, SH3BP4, SH3BP5, SH3GL1, SH3RF2, SHARPIN, SHISA5, SHOC2, SHPK, SHQ1, SHROOM1, SHROOM3, SIDT2, SIGMAR1, SIK2, SIKE1, SIL1, SIN3A, SINHCAF, SIPA1, SIPA1L1, SIPA1L3, SIRAL2,
SIRT1, SIRT6, SIX5, SKA1, SKAP2, SKI, SKIC2, SKP2, SLC10A7, SLC11A2, SLC12A6, SLC19A2, SLC19A3, SLC20A1, SLC24A1, SLC25A11, SLC25A12, SLC25A13, SLC25A16, SLC25A19, SLC25A20, SLC25A24, SLC25A32, SLC25A5, SLC27A5,
SLC2A1, SLC2A11, SLC2A4, SLC2A4RG, SLC30A1, SLC30A5, SLC33A1, SLC33A2, SLC35A4, SLC35A5, SLC35B4, SLC35F3, SLC35G1, SLC36A1, SLC38A2, SLC38A6, SLC38A7, SLC39A11, SLC39A13, SLC3A2, SLC44A1, SLC49A3, SLC4A2, SLC60A2, SLC66A1,
SLC66A3, SLC67A1, SLC7A11, SLC7A5, SLC7A6OS, SLC9A1, SLC9A8, SLC9D1, SLCO4A1, SLF1, SLFN12, SLITRK6, SLTM, SMAD3, SMAD5, SMAD6, SMAD7, SMAP1, SMARCA2, SMARCC1, SMARCD1, SMARCD2, SMC5, SMG1, SMG8,
SMIM10L1, SMIM14, SMIM15, SMIM7, SMS, SMTN, SMU1, SMUG1, SNAP23, SNAPC2, SNAPC3, SNAPC4, SNCA, SNCAIP, SNCG, SND1, SNRNP25, SNRPA, SNRPA1, SNRPB, SNRPE, SNU13, SNUPN, SNX1, SNX19,
SNX3, SNX33, SNX5, SOCS3, SOCS4, SOCS7, SORBS3, SOWAHC, SOX7, SOX9, SP110, SP4, SPAG1, SPAG4, SPART, SPAST, SPATA20, SPATS2, SPCS2, SPCS3, SPDL1, SPECC1, SPEF2, SPEN, SPG21,
SPINK6, SPOCD1, SPPL2B, SPRED2, SPRYD7, SPSB2, SPTAN1, SPTBN4, SPTLC1, SPTY2D1, SRBD1, SRD5A1, SREBF2, SREK1, SRFBP1, SRGAP2, SRGAP2C, SRP54, SRP68, SRP9, SRRM1, SRRT, SRSF11, SRSF2, SRSF4,
SRSF5, SRSF7, SRSF9, SS18L2, SSB, SSBP1, SSBP2, SSBP4, SSNA1, SSR1, SSR2, ST20, ST3GAL5, ST7L, STAG1, STAM2, STARD13, STARD3NL, STARD9, STAT1, STAT2, STAT4, STEAP1, STIM2, STK10,
STK17B, STK25, STK32C, STK36, STK38L, STKLD1, STMN1, STMN3, STMP1, STOML1, STPG1, STRC, STRN, STUM, STX10, STXBP3, SUCLA2, SUCLG1, SUDS3, SUGT1, SUMF2, SUMO2, SUPT16H, SUPT5H, SURF4,
SUV39H2, SWAP70, SYAP1, SYCE2, SYCE3, SYMPK, SYNE1, SYNE4, SYNJ2BP, SYNJ2BP-COX16, SYNPO2, SYT1, SYT11, SYT12, SZRD1, TAB3, TACO1, TADA1, TAF12, TAF15, TAF1D, TAF3, TAF5, TAF6L, TAGLN2,
TAMM41, TAOK1, TAOK2, TAOK3, TAP1, TARS1, TARS2, TAS1R1, TATDN3, TBC1D1, TBC1D13, TBC1D19, TBC1D22A, TBC1D23, TBC1D25, TBC1D30, TBC1D31, TBC1D4, TBC1D7, TBCC, TBCE, TBCEL, TBL1X, TBL2, TBL3,
TBP, TBPL1, TBX3, TCEA2, TCEANC2, TCERG1, TCF19, TCF7L2, TCFL5, TCOF1, TCTA, TCTN1, TDG, TDP2, TDRD10, TEAD1, TECPR2, TECR, TEDC1, TENT4A, TENT4B, TENT5A, TES, TESK1, TET2,
TEX14, TFAM, TFAP2A, TFB2M, TFCP2, TFDP1, TFE3, TFEB, TFPI2, TFPT, TFRC, TGDS, TGFBR2, TGFBR3, TGOLN2, THADA, THAP1, THAP12, THBS1, THEM4, THEM6, THNSL1, THOC5, THRA, THRAP3,
TIAL1, TICAM2, TIGAR, TIGD1, TIGD6, TIMM10, TIMM10B, TIMM21, TIMM29, TIMM44, TIMM50, TIPARP, TIPIN, TIPRL, TJP1, TK1, TKT, TLCD1, TLCD3B, TLE1, TLE3, TLE4, TLL2, TLN1, TLN2,
TLR1, TLR5, TLR6, TM2D3, TM7SF3, TM9SF2, TMA7, TMBIM1, TMBIM6, TMCC1, TMCC2, TMCO6, TMED2, TMED4, TMED5, TMED7, TMED8, TMEM101, TMEM102, TMEM105, TMEM106A, TMEM106B, TMEM107, TMEM115, TMEM116,
TMEM126B, TMEM127, TMEM128, TMEM131L, TMEM135, TMEM138, TMEM144, TMEM14C, TMEM160, TMEM167B, TMEM168, TMEM170A, TMEM186, TMEM205, TMEM208, TMEM209, TMEM216, TMEM222, TMEM231, TMEM237, TMEM245, TMEM248, TMEM256, TMEM256-PLSCR3, TMEM259,
TMEM33, TMEM38A, TMEM39A, TMEM41A, TMEM41B, TMEM43, TMEM52, TMEM59, TMEM62, TMEM63A, TMEM69, TMEM70, TMEM71, TMEM74, TMEM87A, TMOD1, TMPPE, TMTC2, TMTC3, TMUB2, TNFAIP1, TNFRSF10B, TNFRSF21, TNFSF9, TNKS2,
TNPO1, TNPO3, TNS2, TOB1, TOB2, TOE1, TOGARAM1, TOGARAM2, TOMM20, TOMM22, TOMM40, TOMM5, TOMM6, TOMM7, TOP1, TOP6BL, TOR1A, TOR1AIP2, TOR1B, TOR4A, TOX4, TP53, TP53RK, TPD52, TPD52L1,
TPGS1, TPGS2, TPM3, TPR, TPRA1, TPRG1, TPRKB, TPRN, TRA2B, TRABD2B, TRAF4, TRAFD1, TRAM1, TRAPPC3, TRAPPC5, TRAPPC6B, TRAPPC8, TRAPPC9, TREX1, TRGV9, TRIB1, TRIM11, TRIM16, TRIM21, TRIM24,
TRIM28, TRIM35, TRIM41, TRIM45, TRIM46, TRIM47, TRIM52, TRIM56, TRIM62, TRIM69, TRIO, TRIOBP, TRIP11, TRIP4, TRMO, TRMT1, TRMT2A, TRMT5, TRMT61B, TROAP, TRPC1, TRPC4AP, TRPM7, TRUB2, TSC2,
TSC22D1, TSEN2, TSFM, TSKU, TSLIG3A, TSN, TSNAXIP1, TSPAN1, TSPAN12, TSPAN17, TSPAN6, TSPAN8, TSPYL1, TSTD1, TSTD3P, TTC14, TTC17, TTC21B, TTC23, TTC23L, TTC3, TTC33, TTC39B, TTC39C, TTC4,
TTC9C, TTF2, TTI2, TTLL1, TTLL12, TTLL13, TTLL4, TUBA4A, TUBB, TUBB4B, TUBD1, TUBE1, TUBG2, TUBGCP3, TUBGCP5, TUFM, TULP4, TUSC1, TXLNA, TXN, TXNDC11, TXNDC12, TXNDC15, TXNDC9, TXNIP,
TXNL1, TXNL4B, TXNRD1, TXNRD2, TYSND1, TYW1, TZMP1, U2AF1L4, U2AF2, U2SURP, UBA1, UBA52, UBAC1, UBALD1, UBAP2, UBAP2L, UBE2B, UBE2J1, UBE2Q1, UBE2R2, UBE2V1, UBIAD1, UBL7, UBP1, UBQLN4,
UBR2, UBR4, UBTD1, UBXN1, UBXN2A, UBXN4, UBXN7, UCHL5, UCP2, UEVLD, UGCG, UGP2, UHRF2, ULBP1, ULBP3, ULK4, UNC13B, UNC79, UNK, UPF3A, UPF3B, UPK3BL1, UQCC1, UQCC3, UQCC6,
UQCRC1, URM1, UROD, USF1, USP12, USP19, USP31, USP36, USP38, USP39, USP4, USP40, USP42, USP45, USP48, USP6NL, USP8, USPL1, UTP14A, UTP15, UTP18, UTP23, UTP25, UTP3, VAC14,
VAMP4, VAMP8, VAPA, VARS2, VASP, VAV3, VCPKMT, VDAC1, VGLL4, VHL, VIPAS39, VKORC1, VMA12, VMAC, VMP1, VPS11, VPS13A, VPS18, VPS26A, VPS26C, VPS28, VPS29, VPS33A, VPS35L, VPS45,
VPS4B, VPS51, VPS72, VPS8, VPS9D1, VRK2, VRK3, VSIG10, VSIG8, VSIR, VTA1, VWA7, VWC2L, WARS1, WASF1, WASF2, WASHC4, WBP11, WDFY1, WDFY2, WDHD1, WDR12, WDR25, WDR3, WDR33,
WDR36, WDR44, WDR45, WDR5, WDR55, WDR59, WDR7, WDR70, WDR73, WDR81, WDR82, WDR87, WDR89, WDR93, WHR1, WNT11, WNT2B, WRAP53, WRAP73, WRNIP1, WWC2, WWTR1, XPC, XPNPEP1, XPO1,
XPO6, XPO7, XPOT, XPR1, XRCC2, XRCC5, XRN1, XRRA1, XYLB, YAE1, YAP1, YARS1, YARS2, YBX3, YIPF2, YJU2, YLPM1, YOD1, YTHDC1, YTHDC2, YTHDF1, YTHDF2, YWHAB, YWHAZ, YY1,
ZBED11, ZBED6, ZBTB1, ZBTB12, ZBTB20, ZBTB33, ZBTB35, ZBTB37, ZBTB38, ZBTB4, ZBTB43, ZBTB47, ZBTB48, ZBTB5, ZBTB8A, ZBTB9, ZC2HC1A, ZC3H10, ZC3H11A, ZC3H18, ZC3H3, ZC3H7A, ZC3H7B, ZC3HAV1, ZC3HC1,
ZCCHC10, ZCCHC24, ZCCHC7, ZCCHC8, ZCCHC9, ZCWPW1, ZCWPW2, ZDHHC16, ZDHHC24, ZDHHC4, ZDHHC5, ZDHHC9, ZFAND1, ZFAND6, ZFAT, ZFP1, ZFP36, ZFP36L1, ZFP37, ZFP90, ZFP91, ZFP91-CNTF, ZFPL1, ZFTRAF1, ZFYVE1,
ZFYVE19, ZGRF1, ZHX1, ZHX1-C8orf76, ZHX3, ZKSCAN3, ZKSCAN5, ZMPSTE24, ZMYM4, ZMYM6, ZMYND8, ZNF106, ZNF112, ZNF117, ZNF136, ZNF14, ZNF140, ZNF142, ZNF143, ZNF148, ZNF160, ZNF169, ZNF174, ZNF175, ZNF18,
ZNF180, ZNF184, ZNF189, ZNF19, ZNF195, ZNF213, ZNF217, ZNF219, ZNF221, ZNF223, ZNF224, ZNF225, ZNF227, ZNF230, ZNF232, ZNF234, ZNF235, ZNF239, ZNF24, ZNF25, ZNF251, ZNF266, ZNF282, ZNF283, ZNF284,
ZNF286A, ZNF292, ZNF3, ZNF30, ZNF302, ZNF318, ZNF34, ZNF341, ZNF350, ZNF354A, ZNF354B, ZNF367, ZNF391, ZNF396, ZNF41, ZNF410, ZNF436, ZNF44, ZNF451, ZNF473, ZNF490, ZNF496, ZNF500, ZNF503, ZNF510,
ZNF512, ZNF517, ZNF548, ZNF550, ZNF554, ZNF573, ZNF574, ZNF575, ZNF580, ZNF581, ZNF584, ZNF587, ZNF589, ZNF593, ZNF607, ZNF627, ZNF646, ZNF652, ZNF653, ZNF668, ZNF672, ZNF688, ZNF692, ZNF696, ZNF697,
ZNF7, ZNF721, ZNF740, ZNF76, ZNF764, ZNF766, ZNF780A, ZNF780B, ZNF782, ZNF785, ZNF787, ZNF791, ZNF81, ZNF823, ZNF83, ZNF84, ZNF862, ZNF865, ZNHIT2, ZNHIT6, ZNRD2, ZNRF3, ZP3, ZRANB3, ZSCAN12,
ZSCAN20, ZSCAN32, ZSCAN9, ZSWIM9, ZUP1, ZYG11A, ZZZ3

Transcription factor: ASF1A (anti-silencing function 1A histone chaperone)
